Relations of Homo sapiens CYLD in curated interaction databases, through Pathway Commons

CYLD interacts with A3GALT2 (BioGRID) [PMID 31762063]; AATK (IntAct/BioGRID) [PMID 35384245]; ABLIM1 (BioGRID) [PMID 27591049]; ACAP2 (BioGRID) [PMID 27591049]; ACAT1 (BioGRID) [PMID 27591049]; ACLY (BioGRID) [PMID 31067453]; ACO1 (BioGRID) [PMID 27591049]; ACSL3 (BioGRID) [PMID 27591049]; ACTB (BioGRID) [PMID 27591049]; ACTR1A (BioGRID) [PMID 27591049]; ACTR1B (BioGRID) [PMID 27591049]; AFG2A (BioGRID) [PMID 31067453]; AFG3L2 (BioGRID) [PMID 27591049]; AGO1 (BioGRID) [PMID 25595906]; AHCY (BioGRID) [PMID 31067453]; AHNAK (BioGRID) [PMID 27591049]; AIFM1 (BioGRID) [PMID 27591049]; AIMP1 (BioGRID) [PMID 27591049]; AKT1 (BioGRID) [PMID 23300340]; ALB (BioGRID) [PMID 27591049, 31067453]; ALDH16A1 (BioGRID) [PMID 31067453]; ALDOC (BioGRID) [PMID 31067453]; ALK (IntAct/BioGRID) [PMID 35384245]; ALMS1 (BioGRID) [PMID 31762063]; ALOX12B (BioGRID) [PMID 27591049].
CYLD interacts with ALYREF (BioGRID) [PMID 27591049]; AMOT (BioGRID) [PMID 31762063, 34079125]; AMOTL1 (BioGRID) [PMID 31762063]; ANAPC7 (BioGRID) [PMID 31067453]; ANK1 (BioGRID) [PMID 31067453]; ANKFY1 (BioGRID) [PMID 27591049]; ANXA1 (IntAct) [PMID 23754495]; ANXA2 (BioGRID) [PMID 27591049]; ANXA2R (BioGRID) [PMID 31067453]; AP2B1 (BioGRID) [PMID 31067453]; AP2M1 (BioGRID) [PMID 31067453]; ARCN1 (BioGRID) [PMID 31067453]; ARG1 (BioGRID) [PMID 27591049]; ARHGAP31 (BioGRID) [PMID 27591049]; ARHGEF12 (BioGRID) [PMID 23405219]; ARL8B (BioGRID) [PMID 35844135]; ATAD3A (BioGRID) [PMID 27591049, 31067453]; ATAT1 (BioGRID) [PMID 27591049]; ATF1 (BioGRID) [PMID 27591049]; ATG5 (BioGRID) [PMID 32453962]; ATP1A1 (BioGRID) [PMID 27591049]; ATP1A4 (BioGRID) [PMID 27591049]; ATP2A3 (BioGRID) [PMID 27591049]; ATP5F1A (BioGRID) [PMID 27591049, 31067453]; ATP5F1B (BioGRID) [PMID 27591049].
CYLD interacts with AUP1 (BioGRID) [PMID 29291351]; AURKA (BioGRID) [PMID 33669244]; AURKB (BioGRID) [PMID 20593489]; AZGP1 (BioGRID) [PMID 27591049]; BAG2 (BioGRID) [PMID 27591049]; BCAS2 (BioGRID) [PMID 27591049]; BCL3 (BioGRID) [PMID 19893491, 34853447]; BCLAF1 (BioGRID) [PMID 27591049]; BECN1 (BioGRID) [PMID 32453962]; BICD1 (BioGRID) [PMID 28718761]; BIRC2 (BioGRID) [PMID 27591049]; BLMH (BioGRID) [PMID 27591049]; BMS1 (BioGRID) [PMID 27591049]; BRAF (BioGRID) [PMID 27591049]; BSG (BioGRID) [PMID 27591049]; C1QBP (BioGRID) [PMID 27591049]; C7orf50 (BioGRID) [PMID 27591049]; CACYBP (BioGRID) [PMID 27591049]; CAD (BioGRID) [PMID 27591049, 31067453]; CALM1 (BioGRID) [PMID 27591049]; CALM2 (BioGRID) [PMID 27591049]; CALM3 (BioGRID) [PMID 27591049]; CALML5 (BioGRID) [PMID 27591049]; CALML6 (BioGRID) [PMID 32303555]; CAMK2A (BioGRID) [PMID 24614225].
CYLD interacts with CAMK2D (IntAct/BioGRID) [PMID 19615732]; CANX (BioGRID) [PMID 31067453]; CAPRIN1 (BioGRID) [PMID 27591049, 31067453]; CAPZA1 (BioGRID) [PMID 27591049, 31067453]; CAPZA2 (BioGRID) [PMID 31067453]; CAPZB (BioGRID) [PMID 31067453]; CASP14 (BioGRID) [PMID 27591049]; CASP8 (BioGRID) [PMID 34853447]; CAT (BioGRID) [PMID 27591049]; CBLB (BioGRID) [PMID 28572092]; CC2D1A (BioGRID) [PMID 31762063]; CCAR2 (BioGRID) [PMID 27591049]; CCDC170 (BioGRID) [PMID 27591049]; CCDC85C (BioGRID) [PMID 31762063]; CCDC87 (BioGRID) [PMID 27591049]; CCSER1 (BioGRID) [PMID 27591049]; CCT2 (BioGRID) [PMID 27591049, 31067453]; CCT3 (BioGRID) [PMID 27591049, 31067453]; CCT4 (BioGRID) [PMID 27591049, 31067453]; CCT5 (BioGRID) [PMID 27591049]; CCT6A (BioGRID) [PMID 27591049, 31067453]; CCT7 (BioGRID) [PMID 27591049]; CCT8 (BioGRID) [PMID 27591049]; CD209 (BioGRID) [PMID 24867235]; CD44 (BioGRID) [PMID 31067453].
CYLD interacts with CDC37 (BioGRID) [PMID 27591049]; CDC5L (BioGRID) [PMID 27591049]; CDKN2C (BioGRID) [PMID 33654169]; CDSN (BioGRID) [PMID 27591049]; CECR2 (BioGRID) [PMID 31753913]; CELA2A (BioGRID) [PMID 33961781]; CENPV (BioGRID) [PMID 31260673]; CEP128 (IntAct/BioGRID) [PMID 26638075]; CEP131 (BioGRID) [PMID 31067453]; CEP135 (IntAct/BioGRID) [PMID 26638075, 34079125]; CEP170 (BioGRID) [PMID 31067453]; CEP192 (IntAct/BioGRID) [PMID 19615732, 22895009, 24613305]; CEP350 (BioGRID) [PMID 25134987, 31067453]; CEPT1 (BioGRID) [PMID 27591049]; CFAP44 (BioGRID) [PMID 27591049]; CFL1 (BioGRID) [PMID 27591049]; CHERP (BioGRID) [PMID 27591049]; CIAPIN1 (BioGRID) [PMID 31762063]; CIT (BioGRID) [PMID 27591049]; CKAP4 (BioGRID) [PMID 31067453]; CKAP5 (BioGRID) [PMID 31067453]; CLINT1 (BioGRID) [PMID 31762063]; CLIP3 (BioGRID) [PMID 22297296, 26017671]; CLNS1A (BioGRID) [PMID 27591049]; CLTC (BioGRID) [PMID 27591049, 31067453].
CYLD interacts with CNN3 (BioGRID) [PMID 31067453]; CNTNAP3 (BioGRID) [PMID 27591049]; CNTROB (IntAct/BioGRID) [PMID 26638075]; COL1A1 (BioGRID) [PMID 27591049]; COL1A2 (BioGRID) [PMID 27591049]; COL6A5 (BioGRID) [PMID 27591049]; COPA (BioGRID) [PMID 31067453]; COPB1 (BioGRID) [PMID 31067453]; COPB2 (BioGRID) [PMID 31067453]; COPE (BioGRID) [PMID 31067453]; COPG1 (BioGRID) [PMID 31067453]; CORO1A (BioGRID) [PMID 31067453]; CORO1B (BioGRID) [PMID 31762063]; CPA4 (BioGRID) [PMID 27591049]; CRBN (BioGRID) [PMID 31067453]; CRKL (BioGRID) [PMID 31762063]; CSDE1 (BioGRID) [PMID 31067453]; CSE1L (BioGRID) [PMID 27591049, 31067453]; CSN1S1 (BioGRID) [PMID 31067453]; CSN2 (BioGRID) [PMID 31067453]; CSTA (BioGRID) [PMID 27591049]; CTNNB1 (BioGRID) [PMID 30323974, 31067453]; CTPS1 (BioGRID) [PMID 27591049, 31067453]; CUL2 (BioGRID) [PMID 31067453]; CUL3 (BioGRID) [PMID 31067453, 35563538].
CYLD interacts with CUL4A (BioGRID) [PMID 31067453]; CUL5 (BioGRID) [PMID 31067453]; CYFIP1 (BioGRID) [PMID 31067453]; DARS1 (BioGRID) [PMID 27591049]; DCD (BioGRID) [PMID 27591049]; DCP1A (BioGRID) [PMID 31762063]; DCTN1 (BioGRID) [PMID 27591049]; DCTN2 (BioGRID) [PMID 27591049, 31067453]; DDB1 (BioGRID) [PMID 27591049]; DDB2 (BioGRID) [PMID 28035050]; DDX17 (BioGRID) [PMID 27591049]; DDX39B (BioGRID) [PMID 27591049]; DDX3X (BioGRID) [PMID 27591049, 31762063]; DDX47 (BioGRID) [PMID 27591049]; DDX5 (BioGRID) [PMID 27591049]; DERA (BioGRID) [PMID 31067453]; DHCR7 (BioGRID) [PMID 27591049]; DHX15 (BioGRID) [PMID 27591049]; DHX30 (BioGRID) [PMID 27591049, 31067453]; DHX38 (BioGRID) [PMID 27591049]; DHX9 (BioGRID) [PMID 27591049]; DIMT1 (BioGRID) [PMID 27591049]; DLG4 (BioGRID) [PMID 28973854]; DLG5 (BioGRID) [PMID 31067453]; DLST (BioGRID) [PMID 31067453].
CYLD interacts with DNAJA1 (BioGRID) [PMID 27591049]; DNAJA2 (BioGRID) [PMID 27591049]; DNAJB11 (BioGRID) [PMID 27591049]; DNAJB2 (BioGRID) [PMID 27591049]; DNAJB6 (BioGRID) [PMID 27591049]; DNAJC13 (BioGRID) [PMID 27591049]; DOCK10 (BioGRID) [PMID 27591049]; DPYSL2 (BioGRID) [PMID 31067453]; DRG1 (BioGRID) [PMID 27591049]; DSC1 (BioGRID) [PMID 27591049]; DSC3 (BioGRID) [PMID 27591049]; DSG1 (BioGRID) [PMID 27591049]; DSP (BioGRID) [PMID 27591049]; DVL1 (BioGRID) [PMID 20227366]; DVL3 (BioGRID) [PMID 20227366]; DYNC1H1 (BioGRID) [PMID 27591049, 31067453]; DYRK1A (IntAct) [PMID 35914814]; E2F7 (BioGRID) [PMID 27591049]; ECM1 (BioGRID) [PMID 27591049]; ECPAS (BioGRID) [PMID 31067453]; EEA1 (BioGRID) [PMID 31067453]; EEF1A2 (BioGRID) [PMID 27591049]; EEF1B2 (BioGRID) [PMID 27591049]; EEF1D (BioGRID) [PMID 27591049]; EEF1G (BioGRID) [PMID 27591049].
CYLD interacts with EEF2 (BioGRID) [PMID 27591049]; EFTUD2 (BioGRID) [PMID 27591049]; EGFR (BioGRID) [PMID 28572092, 35384245]; EGLN3 (BioGRID) [PMID 26972000]; EIF2S1 (BioGRID) [PMID 27591049]; EIF2S2 (BioGRID) [PMID 27591049]; EIF2S3 (BioGRID) [PMID 27591049]; EIF3A (BioGRID) [PMID 27591049]; EIF3B (BioGRID) [PMID 27591049]; EIF3C (BioGRID) [PMID 27591049]; EIF3D (BioGRID) [PMID 27591049]; EIF3E (BioGRID) [PMID 27591049]; EIF3F (BioGRID) [PMID 27591049]; EIF3G (BioGRID) [PMID 27591049]; EIF3H (BioGRID) [PMID 27591049]; EIF3I (BioGRID) [PMID 27591049]; EIF3K (BioGRID) [PMID 27591049]; EIF3L (BioGRID) [PMID 27591049]; EIF3M (BioGRID) [PMID 27591049]; EIF4A2 (BioGRID) [PMID 27591049]; EIF4B (BioGRID) [PMID 27591049, 31762063]; EIF4E (BioGRID) [PMID 27591049]; EIF4G1 (BioGRID) [PMID 27591049, 31762063]; EIF4G2 (BioGRID) [PMID 31762063]; ELAVL1 (BioGRID) [PMID 27591049, 31067453].
CYLD interacts with ENO1 (BioGRID) [PMID 31067453]; ENO3 (BioGRID) [PMID 27591049]; EPRS1 (BioGRID) [PMID 27591049]; EPS15L1 (BioGRID) [PMID 31762063]; ERC1 (BioGRID) [PMID 31762063]; ERH (BioGRID) [PMID 27591049]; ERLIN2 (BioGRID) [PMID 27591049]; ETV6 (IntAct/BioGRID) [PMID 35140242]; EXOC4 (BioGRID) [PMID 31067453]; EXOSC2 (BioGRID) [PMID 31067453]; EXOSC7 (BioGRID) [PMID 31067453]; EZR (IntAct/BioGRID) [PMID 29568061, 31067453, 34079125]; FABP5 (BioGRID) [PMID 27591049]; FAM184A (BioGRID) [PMID 33957083]; FAM98B (BioGRID) [PMID 27591049]; FAR1 (BioGRID) [PMID 27591049]; FARSA (BioGRID) [PMID 27591049]; FASN (BioGRID) [PMID 27591049, 31067453, 31762063]; FAU (BioGRID) [PMID 27591049]; FBXO22 (BioGRID) [PMID 31067453]; FBXO33 (BioGRID) [PMID 31067453]; FGFR4 (IntAct/BioGRID) [PMID 35384245]; FGL2 (IntAct/BioGRID) [PMID 26186194, 28514442, 33961781]; FHL2 (BioGRID) [PMID 27591049]; FLG (BioGRID) [PMID 27591049].
CYLD interacts with FLG2 (BioGRID) [PMID 27591049]; FLNA (BioGRID) [PMID 27591049, 31762063]; FLNC (BioGRID) [PMID 27591049]; FMR1 (BioGRID) [PMID 27591049]; FOXP4 (BioGRID) [PMID 31067453]; FUS (BioGRID) [PMID 27591049]; FYCO1 (BioGRID) [PMID 27591049]; FZR1 (BioGRID) [PMID 35131382]; G3BP1 (BioGRID) [PMID 27591049]; G3BP2 (BioGRID) [PMID 27591049]; G6PD (BioGRID) [PMID 31067453]; GALK1 (BioGRID) [PMID 27591049]; GAPDH (BioGRID) [PMID 27591049, 31067453]; GARRE1 (BioGRID) [PMID 29395067]; GCN1 (BioGRID) [PMID 31067453]; GEMIN5 (BioGRID) [PMID 31762063]; GIGYF2 (BioGRID) [PMID 31762063]; GIPC1 (BioGRID) [PMID 31067453]; GLG1 (BioGRID) [PMID 31067453]; GRB2 (IntAct/BioGRID) [PMID 28514442, 33961781]; GRSF1 (BioGRID) [PMID 27591049, 31067453]; GSDMA (BioGRID) [PMID 27591049]; GSK3A (BioGRID) [PMID 36779422]; GSK3B (BioGRID) [PMID 36779422]; H1-0 (BioGRID) [PMID 27591049].
CYLD interacts with H1-10 (BioGRID) [PMID 27591049]; H1-2 (BioGRID) [PMID 27591049]; H1-4 (BioGRID) [PMID 27591049]; H2AC12 (BioGRID) [PMID 27591049]; H2BC12 (BioGRID) [PMID 27591049]; H2BC26 (BioGRID) [PMID 31762063]; H2BC3 (BioGRID) [PMID 27591049]; H4C1 (BioGRID) [PMID 27591049]; H4C11 (BioGRID) [PMID 27591049]; H4C12 (BioGRID) [PMID 27591049]; H4C13 (BioGRID) [PMID 27591049]; H4C14 (BioGRID) [PMID 27591049]; H4C15 (BioGRID) [PMID 27591049]; H4C16 (BioGRID) [PMID 27591049]; H4C2 (BioGRID) [PMID 27591049]; H4C3 (BioGRID) [PMID 27591049]; H4C4 (BioGRID) [PMID 27591049]; H4C5 (BioGRID) [PMID 27591049]; H4C6 (BioGRID) [PMID 27591049]; H4C8 (BioGRID) [PMID 27591049]; H4C9 (BioGRID) [PMID 27591049]; HADHB (BioGRID) [PMID 27591049]; HAL (BioGRID) [PMID 27591049]; HBB (BioGRID) [PMID 27591049]; HDAC6 (IntAct/BioGRID) [PMID 19893491, 20593489].
CYLD interacts with HDX (BioGRID) [PMID 27591049]; HERC2 (BioGRID) [PMID 31067453]; HERC4 (BioGRID) [PMID 29291351]; HNF4A (BIND) [PMID 14988562]; HNRNPA1 (BioGRID) [PMID 27591049]; HNRNPAB (BioGRID) [PMID 27591049]; HNRNPC (BioGRID) [PMID 27591049, 31762063]; HNRNPD (BioGRID) [PMID 27591049]; HNRNPDL (BioGRID) [PMID 27591049]; HNRNPF (BioGRID) [PMID 27591049]; HNRNPH1 (BioGRID) [PMID 27591049]; HNRNPH2 (BioGRID) [PMID 27591049]; HNRNPK (BioGRID) [PMID 27591049]; HNRNPL (BioGRID) [PMID 27591049]; HNRNPM (BioGRID) [PMID 27591049]; HNRNPR (BioGRID) [PMID 27591049]; HNRNPU (BioGRID) [PMID 27591049]; HNRNPUL1 (BioGRID) [PMID 27591049]; HOOK2 (IntAct) [PMID 34882091]; HOXA3 (BioGRID) [PMID 27591049]; HP1BP3 (BioGRID) [PMID 31067453]; HRNR (BioGRID) [PMID 27591049]; HSCB (IntAct/BioGRID) [PMID 28380382]; HSP90AA1 (BioGRID) [PMID 27591049]; HSP90AB1 (BioGRID) [PMID 27591049].
CYLD interacts with HSPA1A (BioGRID) [PMID 27591049]; HSPA1B (BioGRID) [PMID 27591049]; HSPA4 (BioGRID) [PMID 27591049]; HSPA5 (BioGRID) [PMID 27591049]; HSPA6 (BioGRID) [PMID 27591049]; HSPA7 (BioGRID) [PMID 27591049]; HSPA8 (BioGRID) [PMID 27591049]; HSPA9 (BioGRID) [PMID 27591049]; HSPB1 (BioGRID) [PMID 27591049]; HSPD1 (BioGRID) [PMID 27591049]; HSPH1 (BioGRID) [PMID 27591049]; HUWE1 (BioGRID) [PMID 31067453]; HYOU1 (BioGRID) [PMID 31067453]; IARS1 (BioGRID) [PMID 27591049]; IFITM3 (BioGRID) [PMID 34709727]; IGF2BP2 (BioGRID) [PMID 27591049]; IKBKE (IntAct/BioGRID/HPRD) [PMID 18636086, 23453969, 29755980]; IKBKG (BIND/IntAct/BioGRID/HPRD) [PMID 12917689, 12917690, 12917691, 15341735, 16627981, 21988832 and 5 more]; ILF2 (BioGRID) [PMID 27591049, 31067453]; ILF3 (BioGRID) [PMID 27591049, 31067453]; ILK (BioGRID) [PMID 27591049]; IMPDH2 (BioGRID) [PMID 27591049, 31067453, 34079125]; IPO5 (BioGRID) [PMID 31067453]; IPO8 (BioGRID) [PMID 27591049]; ITCH (IntAct/BioGRID) [PMID 22057290].
CYLD interacts with ITGB1 (BioGRID) [PMID 31067453]; IVNS1ABP (BioGRID) [PMID 27591049]; JAK1 (BioGRID) [PMID 27591049]; JUP (BioGRID) [PMID 27591049]; KARS1 (BioGRID) [PMID 27591049]; KCMF1 (BioGRID) [PMID 31067453]; KCNJ2 (IntAct) [PMID 32541000]; KCTD17 (BioGRID) [PMID 27591049]; KCTD2 (BioGRID) [PMID 27591049]; KCTD5 (BioGRID) [PMID 27591049]; KDM1B (BioGRID) [PMID 31067453]; KHSRP (BioGRID) [PMID 31067453]; KIAA1549 (BioGRID) [PMID 27591049]; KIF11 (BioGRID) [PMID 27591049]; KLHDC10 (BioGRID) [PMID 31067453]; KLHL13 (BioGRID) [PMID 31067453]; KLHL21 (BioGRID) [PMID 36538852]; KLHL22 (BioGRID) [PMID 31067453]; KMT5A (BioGRID) [PMID 31067453]; KPLCE (BioGRID) [PMID 27591049]; KPRP (BioGRID) [PMID 27591049]; KRBA2 (BioGRID) [PMID 27591049]; KRT1 (BioGRID) [PMID 27591049]; KRT10 (BioGRID) [PMID 27591049]; KRT12 (BioGRID) [PMID 27591049].
CYLD interacts with KRT13 (BioGRID) [PMID 27591049]; KRT14 (BioGRID) [PMID 27591049]; KRT16 (BioGRID) [PMID 27591049]; KRT17 (BioGRID) [PMID 27591049]; KRT19 (BioGRID) [PMID 27591049]; KRT2 (BioGRID) [PMID 27591049]; KRT23 (BioGRID) [PMID 27591049]; KRT25 (BioGRID) [PMID 27591049]; KRT27 (BioGRID) [PMID 27591049]; KRT34 (BioGRID) [PMID 27591049]; KRT4 (BioGRID) [PMID 27591049]; KRT5 (BioGRID) [PMID 27591049]; KRT6A (BioGRID) [PMID 27591049]; KRT6B (BioGRID) [PMID 27591049]; KRT7 (BioGRID) [PMID 27591049]; KRT71 (BioGRID) [PMID 27591049]; KRT72 (BioGRID) [PMID 27591049]; KRT77 (BioGRID) [PMID 27591049]; KRT78 (BioGRID) [PMID 27591049]; KRT8 (BioGRID) [PMID 27591049, 34079125]; KRT80 (BioGRID) [PMID 27591049]; KRT84 (BioGRID) [PMID 27591049]; KRT9 (BioGRID) [PMID 27591049]; KTN1 (BioGRID) [PMID 31067453]; LANCL1 (BioGRID) [PMID 31067453].
CYLD interacts with LARP1 (BioGRID) [PMID 31067453, 31762063]; LATS2 (BioGRID) [PMID 24255178]; LCN1 (BioGRID) [PMID 27591049]; LGALS1 (BioGRID) [PMID 27591049]; LGALS3 (BioGRID) [PMID 27591049]; LGALS7 (BioGRID) [PMID 27591049]; LGALS7B (BioGRID) [PMID 27591049]; LMNA (IntAct/BioGRID) [PMID 27591049, 29568061]; LTF (BioGRID) [PMID 27591049]; LYZ (BioGRID) [PMID 27591049]; LZTS2 (BioGRID) [PMID 29395067]; MAGEB2 (BioGRID) [PMID 27591049]; MAGED1 (BioGRID) [PMID 31067453]; MAGED2 (BioGRID) [PMID 27591049]; MALT1 (BioGRID) [PMID 33329596]; MAP1B (BioGRID) [PMID 27591049, 31067453]; MAP3K7 (BioGRID) [PMID 18332137, 27591049, 29291351, 32410369]; MAP4 (BioGRID) [PMID 31067453, 31762063]; MAPK3 (BioGRID) [PMID 34497368]; MAPRE1 (BioGRID) [PMID 24552808]; MARF1 (BioGRID) [PMID 29395067]; MARK2 (IntAct) [PMID 31585087]; MARS1 (BioGRID) [PMID 27591049]; MAT2A (BioGRID) [PMID 27591049]; MATR3 (BioGRID) [PMID 27591049, 31067453].
CYLD interacts with MAVS (IntAct/BioGRID/HPRD) [PMID 18636086, 30410068]; MCM5 (BioGRID) [PMID 27591049]; MCM7 (BioGRID) [PMID 27591049]; MDH2 (BioGRID) [PMID 27591049]; MED4 (IntAct/BioGRID) [PMID 25281560]; MEST (BioGRID) [PMID 31067453]; MGA (BioGRID) [PMID 27591049]; MGAM (BioGRID) [PMID 31067453]; MIB1 (BioGRID) [PMID 31067453, 31462741]; MIB2 (BioGRID) [PMID 25565632, 31366726]; MICU3 (BioGRID) [PMID 27591049]; MID1IP1 (BioGRID) [PMID 33961781]; MLKL (BioGRID) [PMID 34999730]; MLLT11 (BioGRID) [PMID 27591049]; MOB1B (BioGRID) [PMID 27591049]; MPRIP (BioGRID) [PMID 31067453]; MRPL1 (BioGRID) [PMID 27591049]; MRPL11 (BioGRID) [PMID 27591049]; MRPL12 (BioGRID) [PMID 27591049]; MRPL13 (BioGRID) [PMID 27591049]; MRPL15 (BioGRID) [PMID 27591049]; MRPL16 (BioGRID) [PMID 27591049]; MRPL17 (BioGRID) [PMID 27591049]; MRPL18 (BioGRID) [PMID 27591049]; MRPL2 (BioGRID) [PMID 27591049].
CYLD interacts with MRPL20 (BioGRID) [PMID 27591049]; MRPL21 (BioGRID) [PMID 27591049]; MRPL22 (BioGRID) [PMID 27591049]; MRPL3 (BioGRID) [PMID 27591049]; MRPL37 (BioGRID) [PMID 27591049]; MRPL39 (BioGRID) [PMID 27591049]; MRPL4 (BioGRID) [PMID 27591049]; MRPL43 (BioGRID) [PMID 27591049]; MRPL44 (BioGRID) [PMID 27591049]; MRPL46 (BioGRID) [PMID 27591049]; MRPL47 (BioGRID) [PMID 27591049]; MRPL49 (BioGRID) [PMID 27591049]; MRPL58 (BioGRID) [PMID 27591049]; MRPS18A (BioGRID) [PMID 27591049]; MRPS30 (BioGRID) [PMID 27591049]; MRTFB (BioGRID) [PMID 31762063]; MSH6 (BioGRID) [PMID 27591049]; MTCL1 (BioGRID) [PMID 31067453]; MTCL2 (BioGRID) [PMID 31067453]; MTDH (BioGRID) [PMID 31067453]; MTHFD1 (BioGRID) [PMID 31067453]; MTHFD1L (BioGRID) [PMID 27591049]; MTMR14 (BioGRID) [PMID 27591049]; MTREX (BioGRID) [PMID 31067453]; MUCL1 (BioGRID) [PMID 27591049].
CYLD interacts with MVP (BioGRID) [PMID 27591049]; MYD88 (BioGRID) [PMID 26719415]; MYEF2 (BioGRID) [PMID 31067453]; MYH10 (BioGRID) [PMID 31067453]; MYH13 (BioGRID) [PMID 27591049]; MYH9 (BioGRID) [PMID 27591049, 31067453]; MYL1 (BioGRID) [PMID 27591049]; MYL12A (BioGRID) [PMID 27591049]; MYO1B (BioGRID) [PMID 27591049]; MYO6 (IntAct/BioGRID) [PMID 19615732]; MYOF (BioGRID) [PMID 31067453]; NAMPTP1 (BioGRID) [PMID 27591049]; NAP1L1 (BioGRID) [PMID 27591049]; NCAPG (BioGRID) [PMID 31067453]; NCCRP1 (BioGRID) [PMID 27591049]; NCL (BioGRID) [PMID 27591049]; NF2 (BioGRID) [PMID 27591049]; NFE2L2 (BioGRID) [PMID 34711178]; NIN (BioGRID) [PMID 28718761]; NINL (IntAct/BioGRID) [PMID 26638075, 28718761]; NOD2 (BioGRID) [PMID 26670046, 27545878]; NONO (BioGRID) [PMID 27591049]; NOP2 (BioGRID) [PMID 27591049]; NOX4 (BioGRID) [PMID 28751569]; NOXO1 (BioGRID) [PMID 34742871].
CYLD interacts with NPM1 (BioGRID) [PMID 27591049]; NSF (BioGRID) [PMID 31067453]; NSFL1C (BioGRID) [PMID 31762063]; NUP214 (BioGRID) [PMID 31762063]; ODF2 (IntAct/BioGRID) [PMID 26638075]; ODR4 (BioGRID) [PMID 27591049]; OGA (IntAct/BioGRID) [PMID 19615732]; OGDH (BioGRID) [PMID 31067453]; OGT (BioGRID) [PMID 27591049]; OPTN (BioGRID) [PMID 21408173, 25923723]; OTUD4 (BioGRID) [PMID 27591049]; P4HB (BioGRID) [PMID 31067453]; PABPC1 (BioGRID) [PMID 27591049]; PABPC1L (BioGRID) [PMID 27591049]; PABPC4 (BioGRID) [PMID 27591049]; PALLD (BioGRID) [PMID 31067453]; PARD3 (BioGRID) [PMID 34079125]; PARP1 (BioGRID) [PMID 27591049]; PARP4 (BioGRID) [PMID 31067453]; PATZ1 (BioGRID) [PMID 31067453]; PCBP1 (BioGRID) [PMID 27591049, 35102251]; PCBP2 (BioGRID) [PMID 27591049, 31067453]; PCM1 (BioGRID) [PMID 31067453]; PCNA (BioGRID) [PMID 27591049]; PDE4DIP (BioGRID) [PMID 27591049].
CYLD interacts with PDE6H (BioGRID) [PMID 27591049]; PDIA6 (BioGRID) [PMID 27591049, 31067453]; PDK3 (BioGRID) [PMID 31067453]; PDLIM1 (BioGRID) [PMID 31762063]; PDLIM5 (BioGRID) [PMID 31762063]; PDLIM7 (BioGRID) [PMID 31762063]; PDP2 (BioGRID) [PMID 31067453]; PFKFB2 (BioGRID) [PMID 27591049]; PFKFB3 (BioGRID) [PMID 27591049]; PFN1 (BioGRID) [PMID 31067453]; PGAM5 (BioGRID) [PMID 27591049]; PGK1 (BioGRID) [PMID 27591049]; PHB1 (BioGRID) [PMID 27591049]; PHB2 (BioGRID) [PMID 27591049, 31067453]; PHKA2 (BioGRID) [PMID 27591049]; PIBF1 (BioGRID) [PMID 31067453]; PIK3C2B (BioGRID) [PMID 27591049]; PIK3C3 (BioGRID) [PMID 32453962]; PIP (BioGRID) [PMID 27591049]; PKHD1 (BioGRID) [PMID 34079125]; PKP1 (BioGRID) [PMID 27591049]; PLAAT4 (BioGRID) [PMID 27279133]; PLEC (BioGRID) [PMID 27591049, 31067453]; PLK1 (BioGRID) [PMID 17495026]; PLK4 (BioGRID) [PMID 31762063].
CYLD interacts with PLOD1 (BioGRID) [PMID 31067453]; PLOD3 (BioGRID) [PMID 31067453]; PMS1 (BioGRID) [PMID 17148452]; PMS2 (BioGRID) [PMID 17148452]; PNMA2 (BioGRID) [PMID 31067453]; PNPLA6 (BioGRID) [PMID 31067453]; POF1B (BioGRID) [PMID 27591049]; PPIB (BioGRID) [PMID 27591049]; PPIP5K1 (BioGRID) [PMID 18636086]; PPM1A (BioGRID) [PMID 27591049]; PPM1B (BioGRID) [PMID 27591049]; PPP2R5A (BioGRID) [PMID 27591049]; PPP6C (BioGRID) [PMID 31067453]; PRDX1 (BioGRID) [PMID 27591049]; PRDX2 (BioGRID) [PMID 27591049]; PRKDC (BioGRID) [PMID 27591049]; PRMT1 (BioGRID) [PMID 27591049]; PRMT5 (BioGRID) [PMID 27591049]; PRNP (BioGRID) [PMID 28900035]; PRPF19 (BioGRID) [PMID 27591049]; PRPF31 (BioGRID) [PMID 27591049]; PRRC2A (BioGRID) [PMID 27591049]; PRRC2C (BioGRID) [PMID 27591049, 31762063]; PSMA1 (BioGRID) [PMID 27591049]; PSMA3 (BioGRID) [PMID 27591049].
CYLD interacts with PSMA4 (BioGRID) [PMID 27591049]; PSMA6 (BioGRID) [PMID 27591049]; PSMA7 (BioGRID) [PMID 27591049]; PSMB1 (BioGRID) [PMID 27591049]; PSMB2 (BioGRID) [PMID 27591049]; PSMB5 (BioGRID) [PMID 27591049]; PSMB6 (BioGRID) [PMID 27591049]; PSMC1 (BioGRID) [PMID 27591049]; PSMC2 (BioGRID) [PMID 27591049]; PSMC3 (BioGRID) [PMID 27591049]; PSMC4 (BioGRID) [PMID 31067453]; PSMC5 (BioGRID) [PMID 27591049]; PSMC6 (BioGRID) [PMID 27591049, 31067453]; PSMD1 (BioGRID) [PMID 27591049]; PSMD11 (BioGRID) [PMID 27591049, 31067453]; PSMD13 (BioGRID) [PMID 27591049, 31067453]; PSMD14 (BioGRID) [PMID 31067453]; PSMD2 (BioGRID) [PMID 27591049]; PSMD3 (BioGRID) [PMID 27591049]; PSMD4 (BioGRID) [PMID 27591049, 31067453]; PSMD6 (BioGRID) [PMID 31067453]; PTBP1 (BioGRID) [PMID 27591049, 31067453]; PTK2 (BioGRID) [PMID 31067453]; PTPA (BioGRID) [PMID 20593489]; PTPRM (BioGRID) [PMID 27591049].
CYLD interacts with PTPRO (BioGRID) [PMID 27591049]; PXDN (BioGRID) [PMID 31067453]; QARS1 (BioGRID) [PMID 27591049]; RAB3D (BioGRID) [PMID 27591049]; RACK1 (BioGRID) [PMID 27591049]; RAN (BioGRID) [PMID 27591049]; RANGAP1 (BioGRID) [PMID 31762063]; RARA (BioGRID) [PMID 27591049]; RARS1 (BioGRID) [PMID 27591049]; RBBP4 (BioGRID) [PMID 27591049]; RBM10 (BioGRID) [PMID 27591049]; RBM17 (BioGRID) [PMID 27591049]; RBMX (BioGRID) [PMID 27591049]; RCN2 (BioGRID) [PMID 27591049]; RET (BioGRID) [PMID 31067453]; RFC1 (BioGRID) [PMID 31067453]; RFC3 (BioGRID) [PMID 31067453]; RFC4 (BioGRID) [PMID 31067453]; RFC5 (BioGRID) [PMID 31067453]; RIGI (IntAct/BioGRID/HPRD) [PMID 18636086]; RIPK1 (BioGRID) [PMID 17981138, 21408173, 22848449, 28900035, 33654169]; RNF114 (BioGRID) [PMID 29291351]; RNF166 (BioGRID) [PMID 33545631]; RNF213 (BioGRID) [PMID 27591049]; RNF31 (BioGRID) [PMID 26670046, 27307491, 27458237, 27545878, 27591049, 28189684].
CYLD interacts with RNF41 (BioGRID) [PMID 31067453]; ROCK1 (BioGRID) [PMID 27591049]; ROCK2 (BioGRID) [PMID 27591049]; RPA1 (BioGRID) [PMID 31067453]; RPAP3 (BioGRID) [PMID 31762063]; RPL10 (BioGRID) [PMID 27591049]; RPL10A (BioGRID) [PMID 27591049]; RPL11 (BioGRID) [PMID 27591049]; RPL12 (BioGRID) [PMID 27591049]; RPL13 (BioGRID) [PMID 27591049]; RPL13A (BioGRID) [PMID 27591049]; RPL14 (BioGRID) [PMID 27591049]; RPL15 (BioGRID) [PMID 27591049]; RPL17 (BioGRID) [PMID 27591049]; RPL18 (BioGRID) [PMID 27591049]; RPL18A (BioGRID) [PMID 27591049]; RPL19 (BioGRID) [PMID 27591049]; RPL21 (BioGRID) [PMID 27591049]; RPL22 (BioGRID) [PMID 27591049]; RPL23 (BioGRID) [PMID 27591049]; RPL23A (BioGRID) [PMID 27591049]; RPL27 (BioGRID) [PMID 27591049]; RPL27A (BioGRID) [PMID 27591049]; RPL28 (BioGRID) [PMID 27591049]; RPL29 (BioGRID) [PMID 27591049].
CYLD interacts with RPL3 (BioGRID) [PMID 27591049]; RPL30 (BioGRID) [PMID 27591049]; RPL31 (BioGRID) [PMID 27591049]; RPL32 (BioGRID) [PMID 27591049]; RPL34 (BioGRID) [PMID 27591049]; RPL35 (BioGRID) [PMID 27591049]; RPL35A (BioGRID) [PMID 27591049]; RPL36 (BioGRID) [PMID 27591049]; RPL37A (BioGRID) [PMID 27591049]; RPL4 (BioGRID) [PMID 27591049]; RPL5 (BioGRID) [PMID 27591049]; RPL6 (BioGRID) [PMID 27591049]; RPL7 (BioGRID) [PMID 27591049]; RPL7A (BioGRID) [PMID 27591049]; RPL8 (BioGRID) [PMID 27591049]; RPL9 (BioGRID) [PMID 27591049]; RPL9P7 (BioGRID) [PMID 27591049]; RPL9P8 (BioGRID) [PMID 27591049]; RPLP1 (BioGRID) [PMID 27591049]; RPLP2 (BioGRID) [PMID 27591049]; RPS10 (BioGRID) [PMID 27591049]; RPS11 (BioGRID) [PMID 27591049]; RPS12 (BioGRID) [PMID 27591049]; RPS13 (BioGRID) [PMID 27591049]; RPS14 (BioGRID) [PMID 27591049].
CYLD interacts with RPS15 (BioGRID) [PMID 27591049]; RPS15A (BioGRID) [PMID 27591049]; RPS16 (BioGRID) [PMID 27591049]; RPS17 (BioGRID) [PMID 27591049]; RPS18 (BioGRID) [PMID 27591049]; RPS19 (BioGRID) [PMID 27591049]; RPS2 (BioGRID) [PMID 27591049]; RPS20 (BioGRID) [PMID 27591049]; RPS21 (BioGRID) [PMID 27591049]; RPS23 (BioGRID) [PMID 27591049]; RPS24 (BioGRID) [PMID 27591049]; RPS25 (BioGRID) [PMID 27591049]; RPS26 (BioGRID) [PMID 27591049]; RPS27 (BioGRID) [PMID 27591049]; RPS27A (BioGRID) [PMID 27591049]; RPS29 (BioGRID) [PMID 27591049]; RPS3 (BioGRID) [PMID 27591049]; RPS3A (BioGRID) [PMID 27591049]; RPS4X (BioGRID) [PMID 27591049]; RPS4Y1 (BioGRID) [PMID 27591049]; RPS5 (BioGRID) [PMID 27591049]; RPS6 (BioGRID) [PMID 27591049]; RPS7 (BioGRID) [PMID 27591049]; RPS8 (BioGRID) [PMID 27591049]; RPS9 (BioGRID) [PMID 27591049].
CYLD interacts with RPSA (BioGRID) [PMID 27591049]; RTCB (BioGRID) [PMID 27591049]; RTN4R (BioGRID) [PMID 31067453]; RUSC1 (BioGRID) [PMID 31067453]; RUVBL2 (BioGRID) [PMID 27591049]; S100A14 (BioGRID) [PMID 27591049]; S100A8 (BioGRID) [PMID 27591049]; S100A9 (BioGRID) [PMID 27591049]; SART1 (BioGRID) [PMID 27591049]; SASS6 (BioGRID) [PMID 34079125]; SBSN (BioGRID) [PMID 27591049]; SDC4 (BioGRID) [PMID 27279133]; SEC13 (BioGRID) [PMID 31067453]; SEC61A1 (BioGRID) [PMID 27591049]; SEPTIN2 (BioGRID) [PMID 31067453]; SEPTIN9 (BioGRID) [PMID 31067453, 31762063]; SERBP1 (BioGRID) [PMID 27591049, 31762063]; SERPINB12 (BioGRID) [PMID 27591049]; SERPINB3 (BioGRID) [PMID 27591049]; SERPINH1 (BioGRID) [PMID 27591049]; SETX (BioGRID) [PMID 27591049]; SF3A1 (BioGRID) [PMID 27591049]; SF3B1 (BioGRID) [PMID 27591049]; SF3B2 (BioGRID) [PMID 27591049]; SF3B3 (BioGRID) [PMID 27591049].
CYLD interacts with SF3B4 (BioGRID) [PMID 27591049]; SF3B6 (BioGRID) [PMID 27591049]; SFN (IntAct/BioGRID) [PMID 36931259]; SFPQ (BioGRID) [PMID 27591049]; SFXN3 (BioGRID) [PMID 27591049]; SHARPIN (BioGRID) [PMID 26670046, 27591049, 31067453]; SKA3 (BioGRID) [PMID 31762063]; SLAIN2 (BioGRID) [PMID 27591049]; SLC25A13 (BioGRID) [PMID 27591049]; SLC25A18 (BioGRID) [PMID 31067453]; SLC25A22 (BioGRID) [PMID 27591049]; SLC25A3 (BioGRID) [PMID 27591049]; SLC25A5 (BioGRID) [PMID 27591049]; SLC25A6 (BioGRID) [PMID 27591049]; SLC2A1 (BioGRID) [PMID 31067453]; SLC35G1 (BioGRID) [PMID 31067453]; SLC3A2 (BioGRID) [PMID 27591049]; SLC4A1AP (BioGRID) [PMID 27591049]; SLC7A5 (BioGRID) [PMID 27591049]; SMAD7 (BioGRID) [PMID 30315770, 35332268]; SND1 (BioGRID) [PMID 27591049]; SNRPA1 (BioGRID) [PMID 27591049]; SNRPB2 (BioGRID) [PMID 27591049]; SNRPD1 (BioGRID) [PMID 27591049]; SNRPD2 (BioGRID) [PMID 27591049].
CYLD interacts with SNRPD3 (BioGRID) [PMID 27591049]; SNRPF (BioGRID) [PMID 27591049]; SNRPN (BioGRID) [PMID 27591049]; SNTB2 (BioGRID) [PMID 31067453]; SNX2 (BioGRID) [PMID 31762063]; SNX5 (BioGRID) [PMID 31762063]; SPATA2 (IntAct/BioGRID) [PMID 19615732, 24981860, 27307491, 27458237, 27545878, 27591049 and 4 more]; SPATA2L (IntAct/BioGRID) [PMID 19615732, 27591049, 31762063, 36180997]; SPATS2L (BioGRID) [PMID 27591049]; SPHK1 (IntAct/BioGRID) [PMID 26186194, 28514442, 33961781]; SPIN1 (BioGRID) [PMID 27591049]; SPIN3 (BioGRID) [PMID 27591049]; SPINDOC (BioGRID) [PMID 27591049]; SPTAN1 (BioGRID) [PMID 27591049]; SPTBN1 (BioGRID) [PMID 27591049]; SQSTM1 (BioGRID) [PMID 18382763, 19201866, 32453962]; SRP14 (BioGRID) [PMID 27591049]; SRRM2 (BioGRID) [PMID 27591049]; SRSF1 (BioGRID) [PMID 27591049]; SRSF3 (BioGRID) [PMID 27591049]; SRSF5 (BioGRID) [PMID 27591049]; SRSF6 (BioGRID) [PMID 27591049]; SSB (BioGRID) [PMID 27591049, 31067453]; SSR4 (BioGRID) [PMID 27591049]; STAU1 (BioGRID) [PMID 27591049, 36232890].
CYLD interacts with STING1 (BioGRID) [PMID 30388174]; STK38 (BioGRID) [PMID 27591049]; STK38L (BioGRID) [PMID 27591049]; STUB1 (BioGRID) [PMID 29291351]; SUGT1 (BioGRID) [PMID 27591049]; SWSAP1 (IntAct) [PMID 31665741]; SYNCRIP (BioGRID) [PMID 27591049]; SYNE3 (BioGRID) [PMID 34079125]; TAB1 (BioGRID) [PMID 27591049]; TAB2 (BioGRID) [PMID 27591049, 31762063]; TAB3 (BioGRID) [PMID 27591049]; TARDBP (BioGRID) [PMID 27591049]; TBK1 (IntAct/BioGRID/HPRD) [PMID 18636086, 25923723, 29755980]; TCP1 (BioGRID) [PMID 27591049, 31067453]; TFAM (BioGRID) [PMID 27591049]; TFRC (BioGRID) [PMID 31067453]; TGM1 (BioGRID) [PMID 27591049]; TGM3 (BioGRID) [PMID 27591049]; THBS1 (BioGRID) [PMID 31067453]; THRAP3 (BioGRID) [PMID 27591049]; TIMM21 (BioGRID) [PMID 27591049]; TIMM23B (BioGRID) [PMID 27591049]; TKT (BioGRID) [PMID 31067453]; TLN1 (BioGRID) [PMID 31067453]; TMEM33 (BioGRID) [PMID 27591049].
CYLD interacts with TNF (BioGRID) [PMID 26670046, 27307491, 27458237, 27545878, 31898971, 34610306 and 1 more]; TNFRSF1A (BioGRID) [PMID 24098568, 27552911, 27591049, 30420664]; TNFRSF9 (BioGRID) [PMID 29296520]; TNKS1BP1 (BioGRID) [PMID 31762063]; TNPO1 (BioGRID) [PMID 31067453]; TNRC6A (BioGRID) [PMID 29395067]; TNRC6B (BioGRID) [PMID 29395067, 31762063]; TNRC6C (BioGRID) [PMID 29395067]; TOMM20 (IntAct/BioGRID) [PMID 29568061]; TP53 (BioGRID) [PMID 27561390, 35131382]; TRA2B (BioGRID) [PMID 27591049]; TRAF2 (BIND/BioGRID/HPRD) [PMID 12917691, 23405219, 27591049, 28900035]; TRAF6 (BioGRID/HPRD) [PMID 12917691, 20622874, 26056944, 29933112]; TRAF7 (HPRD) [PMID 16230348]; TRAIP (BIND/BioGRID/HPRD) [PMID 14676304]; TRIM21 (BioGRID) [PMID 27591049, 31067453]; TRIM33 (BioGRID) [PMID 29291351]; TRIM47 (BioGRID) [PMID 29291351]; TRIM56 (BioGRID) [PMID 31067453]; TRIM66 (BioGRID) [PMID 31753913]; TRIM67 (BioGRID) [PMID 36215168]; TRIP6 (BioGRID) [PMID 27591049]; TRPA1 (BioGRID) [PMID 16500080]; TUBA1A (IntAct/BioGRID) [PMID 18222923, 19893491]; TUBA1C (BioGRID) [PMID 27591049].
CYLD interacts with TUBA4A (BioGRID) [PMID 27591049]; TUBA8 (BioGRID) [PMID 27591049]; TUBB (BioGRID) [PMID 27591049]; TUBB2B (BioGRID) [PMID 27591049]; TUBB3 (BioGRID) [PMID 27591049]; TUBB4A (BioGRID) [PMID 27591049]; TUBB4B (BioGRID) [PMID 27591049]; TUBB6 (BioGRID) [PMID 27591049]; TUBG1 (BioGRID) [PMID 31067453]; TUFM (BioGRID) [PMID 27591049]; U2SURP (BioGRID) [PMID 27591049]; UACA (BioGRID) [PMID 31067453]; UBBP4 (BioGRID) [PMID 27591049]; UBC (IntAct/BioGRID) [PMID 17851586, 19373254, 20622874, 29576527, 30388174, 32185393 and 2 more]; UBE2S (BioGRID) [PMID 20622874]; UBQLN1 (BioGRID) [PMID 27591049]; UBQLN2 (BioGRID) [PMID 33277362]; UBR4 (BioGRID) [PMID 31067453]; UBXN1 (BioGRID) [PMID 29291351]; ULK1 (BioGRID) [PMID 32453962]; UNC45A (BioGRID) [PMID 27591049]; UPF1 (BioGRID) [PMID 27591049, 31067453]; USP1 (BioGRID) [PMID 31067453]; USP10 (BioGRID) [PMID 27591049]; USP13 (IntAct/BioGRID) [PMID 19615732].
CYLD interacts with USP15 (BioGRID) [PMID 27591049]; USP32P2 (BioGRID) [PMID 19615732]; VARS1 (BioGRID) [PMID 27591049]; VASP (BioGRID) [PMID 34079125]; VCP (BioGRID) [PMID 27591049]; VIM (BioGRID) [PMID 27591049, 31067453]; VIRMA (BioGRID) [PMID 29507755]; VPS33A (BioGRID) [PMID 29778605]; VPS33B (BioGRID) [PMID 29778605]; VPS35 (BioGRID) [PMID 31067453]; WARS1 (BioGRID) [PMID 27591049]; WDR5 (BioGRID) [PMID 27591049]; WDR77 (BioGRID) [PMID 27591049]; XPO1 (BioGRID) [PMID 26673895, 31067453]; XRCC5 (BioGRID) [PMID 31067453]; YBX1 (BioGRID) [PMID 27591049]; YBX3 (BioGRID) [PMID 27591049]; YEATS2 (BioGRID) [PMID 31762063]; YTHDF2 (BioGRID) [PMID 31067453]; YWHAB (IntAct/BioGRID) [PMID 24255178, 27591049, 35271311, 36931259]; YWHAE (IntAct/BioGRID) [PMID 27591049, 35271311, 36931259]; YWHAG (IntAct/BioGRID) [PMID 28514442, 33961781, 35271311, 36931259]; YWHAH (IntAct/BioGRID) [PMID 35271311, 36931259]; YWHAQ (IntAct/BioGRID) [PMID 27591049, 36931259]; YWHAZ (IntAct/BioGRID) [PMID 27591049, 35271311, 36931259].
CYLD interacts with ZBP1 (BioGRID) [PMID 36268590]; ZC3HAV1 (BioGRID) [PMID 31067453]; ZNF609 (BioGRID) [PMID 27591049]; ZNRD2 (BioGRID) [PMID 27591049]; ZYX (BioGRID) [PMID 27591049].
CYLD is in a complex with SPATA2 (CORUM) [PMID 27591049].